# Gata4 (GATA binding protein 4) (part 1 of 4)

Organism: Mus musculus
Source: TFLink, small- and large-scale evidence

Targets (13705):
1110004F10Rik 1500011B03Rik 1600014C23Rik 1700001O22Rik 1700010I14Rik 1700020L13Rik 1700028K03Rik 1700056E22Rik 1700064H15Rik 1700069L16Rik 1700109H08Rik 1810010H24Rik 1810024B03Rik 1810049J17Rik 1810062G17Rik 2010109A12Rik 2010315B03Rik 2200002D01Rik 2210016L21Rik 2310009B15Rik 2310022A10Rik 2310033P09Rik 2310057M21Rik 2310061I04Rik 2410002F23Rik
2410137M14Rik 2510039O18Rik 2610008E11Rik 2610021A01Rik 2610028H24Rik 2610318N02Rik 2700049A03Rik 2810021J22Rik 2810408A11Rik 2900026A02Rik 3110001I22Rik 3110070M22Rik 3300002I08Rik 3425401B19Rik 3830408C21Rik 4833439L19Rik 4921504E06Rik 4921508M14Rik 4921513I03Rik 4930404H24Rik 4930408O17Rik 4930444P10Rik 4930447C04Rik 4930455H04Rik 4930469K13Rik
4930503B20Rik 4930503L19Rik 4930507D05Rik 4930519G04Rik 4930519P11Rik 4930522L14Rik 4930523C07Rik 4930524J08Rik 4930544D05Rik 4930550C14Rik 4930558K02Rik 4930583I09Rik 4931422A03Rik 4933406P04Rik 4933408J17Rik 4933415A04Rik 4933424G06Rik 4933427D14Rik 4933430I17Rik 5730507C01Rik 5730522E02Rik 6030452D12Rik 6030469F06Rik 6030498E09Rik 6330409D20Rik
6430548M08Rik 6430550D23Rik 6820408C15Rik 9030612E09Rik 9030624G23Rik 9130213A22Rik 9130230L23Rik 9330161L09Rik 9430015G10Rik 9530068E07Rik A030005K14Rik A130051J06Rik A130057D12Rik A1bg A1cf A330017A19Rik A330070K13Rik A430033K04Rik A530016L24Rik A530084C06Rik A630001G21Rik A630023A22Rik A630076J17Rik A630095N17Rik A730049H05Rik
A730061H03Rik A730071L15Rik A830005F24Rik A930002H24Rik A930003A15Rik A930004D18Rik A930033H14Rik AA474408 Aaas Aacs Aadat Aagab Aak1 Aamdc Aamp Aanat Aar2 Aars1 Aarsd1 Aasdh Aasdhppt Aatf Aatk Abat Abca1
Abca12 Abca14 Abca15 Abca17 Abca2 Abca3 Abca4 Abca5 Abca6 Abca7 Abca8a Abca8b Abca9 Abcb10 Abcb11 Abcb1a Abcb1b Abcb4 Abcb5 Abcb6 Abcb7 Abcb8 Abcb9 Abcc1 Abcc10
Abcc2 Abcc3 Abcc4 Abcc5 Abcc8 Abcc9 Abcd1 Abcd2 Abcd3 Abcd4 Abce1 Abcf1 Abcf2 Abcf3 Abcg1 Abcg2 Abcg5 Abcg8 Abhd10 Abhd11 Abhd12 Abhd13 Abhd14a Abhd14b Abhd15
Abhd16a Abhd17a Abhd17b Abhd17c Abhd18 Abhd2 Abhd3 Abhd4 Abhd5 Abhd6 Abhd8 Abi1 Abi2 Abi3 Abitram Abl1 Abl2 Ablim1 Ablim2 Abr Abra Abracl Abraxas1 Abraxas2 Abt1
Abtb1 Abtb2 Abtb3 Acaa1a Acaa2 Acaca Acacb Acad10 Acad11 Acad12 Acad8 Acad9 Acadl Acadm Acads Acadsb Acadvl Acap1 Acap2 Acap3 Acat1 Acat2 Acat3 Acbd3 Acbd4
Acbd5 Acbd6 Acbd7 Accs Accsl Acd Acer1 Acer2 Acer3 Ache Acin1 Ackr1 Ackr2 Ackr3 Ackr4 Ackr5 Acly Acmsd Acnat1 Aco2 Acot1 Acot10 Acot11 Acot13 Acot2
Acot7 Acot8 Acot9 Acox1 Acox3 Acoxl Acp1 Acp2 Acp5 Acp6 Acp7 Acrv1 Acsf2 Acsf3 Acsl1 Acsl3 Acsl4 Acsl6 Acsm3 Acsm5 Acss1 Acss2 Acss3 Acta2 Actb
Actc1 Actg1 Actl6a Actl6b Actl9 Actn1 Actn2 Actn3 Actn4 Actr10 Actr1a Actr1b Actr2 Actr3 Actr3b Actr5 Actr6 Acvr1 Acvr1b Acvr2a Acvr2b Acvrl1 Acy1 Acy3 Acyp1
Acyp2 Ada Adad1 Adam10 Adam11 Adam12 Adam15 Adam17 Adam19 Adam22 Adam23 Adam33 Adam5 Adam9 Adamts1 Adamts10 Adamts12 Adamts15 Adamts17 Adamts18 Adamts19 Adamts2 Adamts20 Adamts3 Adamts5
Adamts6 Adamts7 Adamts8 Adamts9 Adamtsl1 Adamtsl2 Adamtsl3 Adamtsl4 Adamtsl5 Adap1 Adap2 Adar Adarb1 Adat1 Adat3 Adck1 Adck2 Adck5 Adcy10 Adcy2 Adcy3 Adcy5 Adcy6 Adcy7 Adcy9
Adcyap1 Add1 Add2 Add3 Adgb Adgra1 Adgra2 Adgra3 Adgrb1 Adgrb2 Adgrb3 Adgrd1 Adgre4 Adgre5 Adgrf5 Adgrg1 Adgrg5 Adgrg6 Adgrl1 Adgrl2 Adgrl3 Adgrl4 Adh1 Adh5 Adh7
Adhfe1 Adi1 Adipor1 Adipor2 Adk Adm Adnp Adnp2 Ado Adora1 Adora2b Adpgk Adprh Adprhl1 Adprm Adprs Adra1a Adra1b Adra1d Adra2b Adrb1 Adrb2 Adrm1 Adsl Adss1
Adss2 Adtrp Aebp1 Aebp2 Aen Afap1 Afap1l1 Afap1l2 Afdn Aff1 Aff2 Aff4 Afg1l Afg2a Afg3l1 Afg3l2 Afmid Afp Aftph Agap1 Agap2 Agap3 Agbl1 Agbl3 Agbl5
Agfg1 Agfg2 Aggf1 Agk Agl Agmo Ago1 Ago2 Ago3 Ago4 Agpat1 Agpat2 Agpat3 Agpat4 Agpat5 Agps Agrn Agrp Agt Agtpbp1 Agtr1a Agtrap Ahctf1 Ahcy Ahcyl1
Ahcyl2 Ahdc1 Ahi1 Ahnak Ahrr Ahsa1 Ahsa2 Ahsg AI854703 AI987944 Aida Aif1l Aifm1 Aifm2 Aig1 Aim2 Aimp1 Aimp2 Aip Aipl1 Airim Ajm1 Ajuba Ak1 Ak2
Ak3 Ak4 Ak5 Ak6 Ak8 Ak9 Akain1 Akap1 Akap10 Akap11 Akap13 Akap17b Akap5 Akap7 Akap8 Akap8l Akap9 Akip1 Akirin1 Akirin2 Akna Aknad1 Akr1a1 Akr1b1 Akr1b10
Akr1b7 Akr1b8 Akr1c14 Akr1c19 Akr1c20 Akr1e1 Akr7a5 Akt1 Akt1s1 Akt2 Akt3 Aktip Alad Alas1 Alb Albfm1 Alcam Aldh16a1 Aldh18a1 Aldh1a1 Aldh1a2 Aldh1a3 Aldh1a7 Aldh1b1 Aldh1l1
Aldh1l2 Aldh2 Aldh3a1 Aldh3a2 Aldh3b1 Aldh3b2 Aldh3b3 Aldh4a1 Aldh5a1 Aldh6a1 Aldh7a1 Aldh9a1 Aldoa Aldob Aldoc Alg1 Alg10 Alg11 Alg12 Alg13 Alg14 Alg2 Alg3 Alg5 Alg6
Alg8 Alg9 Alk Alkal1 Alkbh1 Alkbh2 Alkbh3 Alkbh4 Alkbh5 Alkbh6 Alkbh7 Alkbh8 Alms1 Alox12 Alox5 Aloxe3 Alpk1 Alpk2 Alpk3 Alpl Als2 Als2cl Alx3 Alyref Alyref2
Amacr Ambra1 Amd1 Amdhd1 Amdhd2 Amer1 Amer2 Amer3 Amfr Amh Amigo1 Amigo2 Amigo3 Ammecr1 Ammecr1l Amn1 Amot Amotl1 Amotl2 Ampd2 Ampd3 Amph Amt Amy1 Amz1
Amz2 Anapc1 Anapc10 Anapc11 Anapc13 Anapc15 Anapc16 Anapc2 Anapc4 Anapc5 Anapc7 Ang Ang2 Angel1 Angel2 Angpt1 Angpt2 Angpt4 Angptl1 Angptl2 Angptl4 Angptl6 Angptl7 Ank Ank1
Ank2 Ank3 Ankef1 Ankfy1 Ankhd1 Ankib1 Ankle1 Ankle2 Ankmy1 Ankmy2 Ankra2 Ankrd1 Ankrd10 Ankrd11 Ankrd12 Ankrd13a Ankrd13b Ankrd13c Ankrd13d Ankrd16 Ankrd17 Ankrd2 Ankrd22 Ankrd23 Ankrd24
Ankrd26 Ankrd27 Ankrd28 Ankrd29 Ankrd33b Ankrd34a Ankrd35 Ankrd37 Ankrd39 Ankrd40 Ankrd42 Ankrd44 Ankrd46 Ankrd48 Ankrd50 Ankrd52 Ankrd54 Ankrd55 Ankrd6 Ankrd63 Ankrd9 Anks1 Anks1b Anks3 Anks6
Ankzf1 Anln Ano1 Ano10 Ano2 Ano4 Ano6 Ano8 Anp32a Anp32b Anp32e Anpep Antkmt Antxr2 Anxa1 Anxa11 Anxa2 Anxa3 Anxa4 Anxa5 Anxa6 Anxa7 Anxa8 Aoc1l1 Aoc1l3
Aoc3 Aopep Aox1 Aox3 Aox4 Ap1ar Ap1b1 Ap1g1 Ap1g2 Ap1m1 Ap1s1 Ap1s2 Ap2a1 Ap2a2 Ap2b1 Ap2m1 Ap2s1 Ap3b1 Ap3b2 Ap3d1 Ap3m1 Ap3m2 Ap3s1 Ap3s2 Ap4b1
Ap4e1 Ap4m1 Ap5b1 Ap5m1 Ap5s1 Ap5z1 Apaf1 Apba1 Apba3 Apbb1 Apbb1ip Apbb2 Apbb3 Apc Apc2 Apcdd1 Apeh Apela Apex1 Apex2 Aph1a Aph1b Aph1c Api5 Apip
Aplf Aplnr Aplp2 Apmap Apoa1 Apobec1 Apobec2 Apobec3 Apobr Apoc2 Apoc3 Apod Apoe Apoh Apol10b Apol11a Apol11b Apol6 Apol7a Apold1 Apon Apoo Apool App Appbp2
Appl1 Appl2 Aptx Aqp1 Aqp11 Aqp3 Aqp4 Aqp7 Aqp8 Aqp9 Aqr Araf Arap1 Arap2 Arap3 Arb2a Arc Arcn1 Areg Arel1 Arf1 Arf2 Arf3 Arf4 Arf5
Arf6 Arfgap1 Arfgap2 Arfgap3 Arfgef1 Arfgef2 Arfgef3 Arfip1 Arfip2 Arfrp1 Arglu1 Arhgap1 Arhgap10 Arhgap11a Arhgap12 Arhgap17 Arhgap18 Arhgap19 Arhgap20 Arhgap21 Arhgap22 Arhgap23 Arhgap24 Arhgap25 Arhgap26
Arhgap27 Arhgap28 Arhgap29 Arhgap31 Arhgap32 Arhgap33 Arhgap35 Arhgap39 Arhgap4 Arhgap42 Arhgap44 Arhgap45 Arhgap5 Arhgap6 Arhgap8 Arhgdia Arhgdib Arhgef1 Arhgef10 Arhgef10l Arhgef11 Arhgef12 Arhgef15 Arhgef16 Arhgef17
Arhgef18 Arhgef19 Arhgef2 Arhgef25 Arhgef26 Arhgef28 Arhgef3 Arhgef33 Arhgef37 Arhgef39 Arhgef4 Arhgef40 Arhgef5 Arhgef6 Arhgef7 Arhgef9 Arid1a Arid1b Arid2 Arid3a Arid3b Arid3c Arid4a Arid4b Arid5a
Arid5b Arih1 Arih2 Ark2c Ark2n Arl1 Arl10 Arl13b Arl14 Arl14ep Arl15 Arl16 Arl2 Arl2bp Arl3 Arl4a Arl4c Arl4d Arl5a Arl5b Arl5c Arl6 Arl6ip1 Arl6ip4 Arl6ip5
Arl6ip6 Arl8a Arl8b Armc1 Armc10 Armc2 Armc3 Armc5 Armc6 Armc7 Armc8 Armc9 Armcx1 Armcx3 Armcx4 Armcx5 Armh1 Armh3 Armh4 Arnt Arnt2 Arpc1a Arpc1b Arpc2 Arpc3
Arpc4 Arpc5 Arpc5l Arpin Arpp19 Arpp21 Arr3 Arrb1 Arrb2 Arrdc1 Arrdc2 Arrdc3 Arrdc4 Arsa Arsb Arsg Arsi Arsk Art1 Art3 Art4 Art5 Arv1 Arvcf As3mt
Asah1 Asap1 Asap2 Asap3 Asb1 Asb10 Asb11 Asb12 Asb13 Asb14 Asb15 Asb16 Asb18 Asb2 Asb3 Asb4 Asb6 Asb7 Asb8 Ascc1 Ascc2 Ascc3 Ascl3 Ascl4 Ascl5
Asf1a Asf1b Asgr1 Ash1l Ash2l Asic1 Asic2 Asic3 Asic4 Asic5 Asl Asns Asnsd1 Asph Asphd1 Asphd2 Aspm Aspn Asprv1 Aspscr1 Asrgl1 Ass1 Aste1 Astl Astn1
Asxl1 Asxl2 Asxl3 Asz1 Atad1 Atad2 Atad2b Atad3a Atad5 Atat1 Ate1 Atf1 Atf2 Atf3 Atf4 Atf5 Atf6 Atf6b Atf7 Atf7ip Atf7ip2 Atg10 Atg101 Atg12 Atg13
Atg14 Atg16l1 Atg16l2 Atg2a Atg2b Atg3 Atg4a Atg4b Atg4c Atg4d Atg5 Atg7 Atg9a Atg9b Atic Atl1 Atl2 Atl3 Atm Atmin Atn1 Atoh1 Atoh7 Atoh8 Atosa
Atosb Atox1 Atp10a Atp10d Atp11a Atp11b Atp11c Atp13a1 Atp13a2 Atp13a3 Atp1a1 Atp1b1 Atp1b2 Atp1b3 Atp2a2 Atp2b1 Atp2b2 Atp2b4 Atp2c1 Atp2c2 Atp4a Atp5f1a Atp5f1b Atp5f1c Atp5f1d
Atp5f1e Atp5if1 Atp5mc1 Atp5mc2 Atp5mc3 Atp5me Atp5mf Atp5mg Atp5mj Atp5mk Atp5pb Atp5pd Atp5pf Atp5po Atp6ap1 Atp6ap2 Atp6v0a1 Atp6v0a2 Atp6v0b Atp6v0c Atp6v0d1 Atp6v0d2 Atp6v0e2 Atp6v1a Atp6v1b2
Atp6v1c1 Atp6v1d Atp6v1e1 Atp6v1f Atp6v1g1 Atp6v1g2 Atp6v1h Atp7a Atp7b Atp8a1 Atp8b1 Atp8b2 Atp8b3 Atp8b5 Atp9a Atp9b Atpaf1 Atpaf2 Atpsckmt Atr Atraid Atrip Atrn Atrnl1 Atrx
Atxn1 Atxn10 Atxn1l Atxn2 Atxn2l Atxn3 Atxn7 Atxn7l1 Atxn7l2 Atxn7l3 Atxn7l3b AU040320 AU041133 Auh Aunip Aup1 Aurka Aurkaip1 Aurkb Auts2 Aven Avl9 Avpi1 Avpr1b AW146154
AW554918 Axdnd1 Axin1 Axin2 Axl AY074887 Azi2 Azin1 Azin2 B230217C12Rik B230307C23Rik B2m B3galnt1 B3galnt2 B3galt1 B3galt4 B3galt6 B3gat2 B3gat3 B3glct B3gnt2 B3gnt7 B3gnt8 B430305J03Rik B4galnt1
B4galnt3 B4galnt4 B4galt1 B4galt2 B4galt3 B4galt4 B4galt5 B4galt6 B4galt7 B4gat1 B630019K06Rik B930094E09Rik B9d1 B9d2 Baalc Baat Babam1 Babam2 Bacc1 Bace1 Bace2 Bach1 Bach2 Bad Bag1
Bag2 Bag3 Bag4 Bag5 Bag6 Bahcc1 Bahd1 Baiap2 Baiap2l1 Baiap2l2 Bak1 Bambi Banf1 Banp Bap1 Bard1 Barhl1 Basp1 Batf Batf2 Bax Baz1a Baz1b Baz2a Baz2b
BB014433 Bbc3 Bbip1 Bbof1 Bbox1 Bbs1 Bbs10 Bbs12 Bbs2 Bbs4 Bbs5 Bbs7 Bbs9 Bbx BC024978 BC025920 BC029722 BC034090 BC049762 BC051142 BC053393 BC106179 Bcam Bcap29 Bcap31
Bcar1 Bcar3 Bcas1 Bcas2 Bcas3 Bcat2 Bccip Bcdin3d Bche Bckdha Bckdhb Bckdk Bcl10 Bcl11a Bcl11b Bcl2 Bcl2l1 Bcl2l11 Bcl2l12 Bcl2l13 Bcl2l14 Bcl2l15 Bcl2l2 Bcl3 Bcl6
Bcl6b Bcl7a Bcl7b Bcl7c Bcl9 Bcl9l Bclaf1 Bclaf3 Bcor Bcorl1 Bcr Bcs1l Bdh1 Bdh2 Bdnf Bdp1 Becn1 Bend3 Bend4 Bend5 Bend6 Bend7 Best1 Bet1 Bet1l
Bex4 Bfar Bfsp1 Bfsp2 Bglap3 Bgn Bhlha15 Bhlha9 Bhlhb9 Bhlhe40 Bhlhe41 Bhmt Bicc1 Bicd1 Bicd2 Bicdl1 Bicdl2 Bicra Bid Bik Bin1 Bin3 Birc2 Birc3 Birc5
Birc6 Bivm Blcap Blm Blmh Blnk Bloc1s1 Bloc1s2 Bloc1s3 Bloc1s4 Bloc1s5 Bloc1s6 Bltp1 Bltp3a Bltp3b Blvra Blvrb Blzf1 Bmal1 Bmf Bmi1 Bmp1 Bmp10 Bmp2 Bmp2k
Bmp4 Bmp6 Bmp7 Bmp8a Bmper Bmpr1a Bmpr1b Bmpr2 Bms1 Bmx Bmyc Bnc2 Bnip1 Bnip2 Bnip3 Bnip3l Bod1 Bod1l Bok Bola1 Bola2 Bola3 Boll Bop1 Bora
Borcs5 Borcs6 Borcs7 Borcs8 Bpgm Bphl Bpifa3 Bpifc Bpnt1 Bpnt2 Bptf Braf Brap Brat1 Brca1 Brca2 Brcc3 Brd1 Brd10 Brd2 Brd3 Brd4 Brd7 Brd8 Brd9
Brf1 Brf2 Bri3 Bri3bp Bricd5 Brinp2 Brip1 Brix1 Brk1 Brme1 Brms1 Brms1l Brox Brpf1 Brpf3 Brsk1 Brsk2 Brwd1 Brwd3 Bscl2 Bsdc1 Bsg Bsn Bspry Bst1
Bst2 Btaf1 Btbd1 Btbd10 Btbd16 Btbd19 Btbd2 Btbd3 Btbd6 Btbd7 Btbd8 Btbd9 Btc Btd Btf3 Btf3l4 Btg1 Btg2 Btg3 Btn2a2 Btrc Bub1 Bub1b Bub3 Bud13
Bud23 Bud31 Bysl Bzw1 Bzw2 C130032M10Rik C130050O18Rik C1d C1galt1 C1galt1c1 C1qbp C1ql1 C1ql4 C1qtnf1 C1qtnf2 C1qtnf3 C1qtnf5 C1qtnf6 C1ra C1rl C1s1 C2 C2cd2 C2cd2l C2cd3
C2cd4a C2cd4b C2cd4c C2cd5 C3ar1 C4bp C6 C7 C730034F03Rik C8g Ca10 Ca11 Ca12 Ca13 Ca14 Ca2 Ca7 Ca8 Ca9 Caap1 Cab39 Cab39l Cabin1 Cables1 Cables2
Cabp1 Cabp2 Cabyr Cacfd1 Cachd1 Cacna1a Cacna1c Cacna1d Cacna1e Cacna1g Cacna1h Cacna1i Cacna1s Cacna2d1 Cacna2d2 Cacna2d3 Cacnb1 Cacnb2 Cacnb3 Cacnb4 Cacng2 Cacng3 Cacng6 Cacng7 Cacng8
Cactin Cacul1 Cacybp Cad Cadm1 Cadm2 Cadm4 Cadps Cage1 Calb1 Calcoco1 Calcrl Cald1 Calhm2 Calhm5 Calm1 Calm2 Calm3 Calml4 Caln1 Calr Calr3 Calu Camk1 Camk1d
Camk1g Camk2a Camk2b Camk2d Camk2g Camk2n1 Camk2n2 Camkk1 Camkk2 Camkmt Caml Camsap1 Camsap2 Camsap3 Camta1 Camta2 Cand1 Cand2 Cant1 Canx Cap1 Cap2 Capn1 Capn10 Capn15
Capn2 Capn3 Capn5 Capn7 Capn8 Capns1 Caprin1 Caprin2 Caps2 Capza1 Capza2 Capzb Card10 Card11 Card19 Card6 Carf Carhsp1 Carinh Carm1 Carmil1 Carmil3 Carnmt1 Carns1 Cars1
Cars2 Casc3 Casd1 Cask Caskin2 Casp12 Casp14 Casp2 Casp3 Casp4 Casp6 Casp7 Casp8 Casp8ap2 Casp9 Casq1 Casq2 Cast Castor1 Castor2 Casz1 Cat Catip Catsper1 Catsper2
Catspere2 Catsperg1 Cav1 Cav2 Cav3 Cavin1 Cavin2 Cavin3 Cavin4 Cbarp Cbfa2t2 Cbfa2t3 Cbfb Cbl Cblb Cblc Cbll1 Cbln1 Cbln2 Cbln3 Cbln4 Cbr1 Cbr2 Cbr3 Cbr4
Cbs Cbx1 Cbx2 Cbx4 Cbx5 Cbx6 Cbx7 Cbx8 Cby1 Cc2d1a Cc2d1b Cc2d2a Ccar1 Ccar2 Ccbe1 Ccdc102a Ccdc107 Ccdc112 Ccdc116 Ccdc117 Ccdc12 Ccdc122 Ccdc124 Ccdc125 Ccdc126
Ccdc127 Ccdc13 Ccdc134 Ccdc136 Ccdc137 Ccdc138 Ccdc14 Ccdc141 Ccdc146 Ccdc148 Ccdc15 Ccdc150 Ccdc157 Ccdc158 Ccdc159 Ccdc162 Ccdc163 Ccdc167 Ccdc17 Ccdc170 Ccdc171 Ccdc172 Ccdc174 Ccdc177 Ccdc18
Ccdc181 Ccdc184 Ccdc186 Ccdc191 Ccdc192 Ccdc28a Ccdc28b Ccdc3 Ccdc30 Ccdc32 Ccdc34 Ccdc38 Ccdc39 Ccdc40 Ccdc42 Ccdc43 Ccdc47 Ccdc50 Ccdc51 Ccdc57 Ccdc59 Ccdc6 Ccdc61 Ccdc62 Ccdc63
Ccdc66 Ccdc68 Ccdc69 Ccdc71 Ccdc73 Ccdc74a Ccdc77 Ccdc80 Ccdc82 Ccdc83 Ccdc85a Ccdc85b Ccdc85c Ccdc86 Ccdc87 Ccdc88a Ccdc88c Ccdc89 Ccdc9 Ccdc90b Ccdc91 Ccdc92 Ccdc92b Ccdc93 Ccdc97
Ccdc9b Cchcr1 Ccin Ccl17 Ccl2 Ccl25 Ccl27a Ccl7 Ccl9 Ccm2 Ccm2l Ccn1 Ccn2 Ccn4 Ccn5 Ccna1 Ccna2 Ccnb1 Ccnb2 Ccnc Ccnd2 Ccnd3 Ccndbp1 Ccne1 Ccne2
Ccnf Ccng1 Ccng2 Ccnh Ccni Ccnj Ccnjl Ccnk Ccnl1 Ccnl2 Ccno Ccnq Ccnt1 Ccnt2 Ccny Ccnyl1 Ccp110 Ccpg1 Ccr10 Ccr3 Ccr5 Ccrl2 Ccs Ccsap Ccser1
Ccser2 Cct2 Cct3 Cct4 Cct5 Cct6b Cct7 Cct8 Ccz1 Cd109 Cd151 Cd164 Cd180 Cd1d1 Cd200r3 Cd248 Cd24a Cd274 Cd276 Cd28 Cd2ap Cd2bp2 Cd300lb Cd302 Cd320
Cd34 Cd36 Cd37 Cd38 Cd44 Cd46 Cd47 Cd55 Cd59a Cd59b Cd63 Cd68 Cd72 Cd80 Cd81 Cd82 Cd83 Cd84 Cd8b1 Cd9 Cd93 Cd99l2 Cda Cdadc1 Cdan1
Cdc123 Cdc14a Cdc14b Cdc16 Cdc20 Cdc20b Cdc23 Cdc25a Cdc25c Cdc26 Cdc27 Cdc34 Cdc37 Cdc37l1 Cdc40 Cdc42 Cdc42bpa Cdc42bpb Cdc42bpg Cdc42ep1 Cdc42ep2 Cdc42ep3 Cdc42ep4 Cdc42ep5 Cdc42se1
Cdc42se2 Cdc45 Cdc50a Cdc50c Cdc5l Cdc6 Cdc7 Cdc73 Cdca2 Cdca3 Cdca4 Cdca5 Cdca7 Cdca7l Cdca8 Cdcp1 Cdh1 Cdh10 Cdh11 Cdh13 Cdh18 Cdh2 Cdh22 Cdh23 Cdh24
Cdh3 Cdh4 Cdh5 Cdh8 Cdhr5 Cdin1 Cdip1 Cdipt Cdiptos Cdk1 Cdk10 Cdk11b Cdk12 Cdk13 Cdk14 Cdk15 Cdk16 Cdk17 Cdk18 Cdk19 Cdk2 Cdk20 Cdk2ap1 Cdk2ap2 Cdk4
Cdk5 Cdk5r1 Cdk5r2 Cdk5rap1 Cdk5rap2 Cdk5rap3 Cdk6 Cdk7 Cdk8 Cdk9 Cdkal1 Cdkl1 Cdkl2 Cdkl3 Cdkl5 Cdkn1a Cdkn1b Cdkn1c Cdkn2a Cdkn2aip Cdkn2b Cdkn2c Cdkn2d Cdkn3 Cdnf
Cdo1 Cdon Cdpf1 Cdr2 Cdr2l Cds1 Cds2 Cdt1 Cdv3 Cdyl Cdyl2 Ceacam18 Cebpa Cebpb Cebpd Cebpg Cebpz Cebpzos Cecr2 Cela3b Celf1 Celf2 Celf3 Celf4 Celf5
Celf6 Celsr1 Celsr2 Celsr3 Cemip Cemip2 Cenatac Cend1 Cenpa Cenpb Cenpc1 Cenpe Cenpf Cenph Cenpi Cenpk Cenpl Cenpm Cenpn Cenpo Cenpp Cenps Cenpt Cenpu Cenpv
Cenpw Cenpx Cep104 Cep112 Cep120 Cep126 Cep128 Cep131 Cep135 Cep152 Cep162 Cep164 Cep170 Cep19 Cep192 Cep20 Cep250 Cep290 Cep295 Cep350 Cep41 Cep43 Cep44 Cep55 Cep57
Cep57l1 Cep63 Cep68 Cep70 Cep72 Cep76 Cep78 Cep83 Cep85 Cep85l Cep89 Cep95 Cep97 Cept1 Cercam Cerk Cerkl Cers1 Cers2 Cers4 Cers5 Cers6 Cert1 Ces1a Ces1d
Ces1e Ces1g Ces2a Ces2e Ces2g Ces3b Cetn2 Cetn3 Cetn4 Cfap100 Cfap119 Cfap126 Cfap144 Cfap157 Cfap184 Cfap20 Cfap206 Cfap20dc Cfap210 Cfap221 Cfap251 Cfap263 Cfap298 Cfap299 Cfap36
Cfap410 Cfap44 Cfap45 Cfap46 Cfap52 Cfap53 Cfap54 Cfap57 Cfap61 Cfap65 Cfap69 Cfap73 Cfap74 Cfap77 Cfap91 Cfap97 Cfap97d1 Cfdp1 Cfh Cfi Cfl1 Cfl2 Cflar Cgas Cggbp1
Cgn Cgnl1 Cgref1 Cgrrf1 Ch25h Chac1 Chac2 Chadl Chaf1a Chaf1b Champ1 Chchd1 Chchd2 Chchd2l2 Chchd3 Chchd4 Chchd5 Chchd6 Chchd7 Chd1 Chd1l Chd2 Chd3 Chd4 Chd6
Chd7 Chd8 Chd9 Chdh Chek1 Chek2 Cherp Chfr Chic2 Chid1 Chil4 Chit1 Chka Chkb Chm Chmp1a Chmp1b2 Chmp2a Chmp2b Chmp3 Chmp4b Chmp4c Chmp5 Chmp6 Chmp7
Chn1 Chn2 Chordc1 Chp1 Chp2 Chpf Chpf2 Chpt1 Chrac1 Chrd Chrdl2 Chrm2 Chrm3 Chrm5 Chrna2 Chrna4 Chrna7 Chrnb2 Chrng Chst10 Chst11 Chst12 Chst13 Chst14 Chst15
Chst2 Chst3 Chst7 Chst8 Chsy1 Chsy3 Chtf18 Chtf8 Chtop Chuk Churc1 Ciao1 Ciao2a Ciao2b Ciao3 Ciapin1 Ciart Cib1 Cib2 Cibar1 Cibar2 Cic Cidea Cideb Cilk1
Cimap1b Cimap1c Cimip2c Cimip5 Cinp Cip2a Cipc Cirbp Cirsr Cisd1 Cisd2 Cisd3 Cish Cit Cited1 Cited2 Cited4 Ciz1 Ckap2 Ckap2l Ckap4 Ckap5 Ckb Cklf Ckm
Ckmt2 Cks1b Cks1brt Cks2 Clasp1 Clasp2 Clasrp Clba1 Clca3a1 Clca3a2 Clca4b Clcc1 Clcf1 Clcn1 Clcn2 Clcn3 Clcn4 Clcn5 Clcn6 Clcn7 Cldn1 Cldn10 Cldn12 Cldn15 Cldn20
Cldn23 Cldn34c1 Cldn5 Cldn7 Cldnd1 Clec12b Clec14a Clec16a Clec18a Clec1b Clec2d Clec2g Clec4a1 Clec4g Clhc1 Clic1 Clic4 Clic5 Clint1 Clip1 Clip2 Clip3 Clip4 Clk1 Clk2
Clk3 Clk4 Clmp Cln3 Cln5 Cln6 Cln8 Clns1a Clock Clp1 Clpb Clpp Clps Clptm1 Clptm1l Clpx Clrn1 Clspn Clstn1 Clstn2 Clstn3 Clta Cltb Cltc Clu
Cluh Clvs1 Clybl Cma1 Cmah Cmas Cmbl Cmc1 Cmc2 Cmc4 Cmip Cmklr1 Cmpk1 Cmss1 Cmtm1 Cmtm3 Cmtm4 Cmtm6 Cmtm7 Cmtr1 Cmtr2 Cmya5 Cnbd2 Cnbp Cndp2
Cnep1r1 Cnih1 Cnih2 Cnih3 Cnih4 Cnksr1 Cnksr3 Cnmd Cnn2 Cnn3 Cnnm1 Cnnm2 Cnnm3 Cnnm4 Cnot1 Cnot10 Cnot11 Cnot12 Cnot2 Cnot3 Cnot4 Cnot6 Cnot6l Cnot7 Cnot8
Cnot9 Cnp Cnppd1 Cnpy1 Cnpy2 Cnpy3 Cnpy4 Cnr1 Cnr2 Cnrip1 Cnst Cntd1 Cntf Cntln Cntn4 Cntnap1 Cntnap2 Cntnap5a Cntnap5b Cntrl Cntrob Coa3 Coa4 Coa5 Coa6
Coa7 Coa8 Coasy Cobl Cobll1 Cog1 Cog2 Cog3 Cog4 Cog5 Cog6 Cog7 Cog8 Coil Col10a1 Col11a2 Col12a1 Col13a1 Col14a1 Col16a1 Col18a1 Col1a1 Col22a1 Col23a1 Col24a1
Col25a1 Col26a1 Col27a1 Col2a1 Col3a1 Col4a1 Col4a2 Col4a3 Col4a4 Col4a5 Col4a6 Col5a1 Col5a2 Col5a3 Col6a2 Col6a3 Col8a1 Col9a2 Colec11 Colgalt1 Colgalt2 Colq Commd1 Commd10 Commd1b
Commd2 Commd3 Commd4 Commd5 Commd6 Commd7 Commd8 Commd9 Comp Comt Comtd1 Cop1 Copa Copb1 Copb2 Cope Copg1 Copg2 Coprs Cops2 Cops3 Cops4 Cops5 Cops6 Cops7a
Cops7b Cops8 Cops9 Copz1 Copz2 Coq10b Coq2 Coq3 Coq4 Coq5 Coq6 Coq7 Coq8a Coq8b Coq9 Corin Coro1a Coro1b Coro1c Coro2a Coro2b Coro6 Coro7 Cotl1 Cox10
Cox11 Cox14 Cox15 Cox16 Cox17 Cox18 Cox19 Cox20 Cox4i1 Cox5a Cox5b Cox5b-ps Cox6a1 Cox6a2 Cox6b1 Cox6c Cox7a1 Cox7a2 Cox7a2l Cox7c Cox8a Coxfa4 Coxfa4l2 Coxfa4l3 Cp
Cpa2 Cpa4 Cpa6 Cpap Cpd Cpe Cpeb1 Cpeb2 Cpeb3 Cpeb4 Cped1 Cplane1 Cplane2 Cplx3 Cpm Cpne1 Cpne2 Cpne3 Cpne4 Cpne5 Cpne8 Cpne9 Cpox Cpped1 Cpq
Cpsf1 Cpsf2 Cpsf3 Cpsf4 Cpsf6 Cpsf7 Cpt1a Cpt1b Cpt1c Cpt2 Cptp Cpvl Cpxcr1 Cpxm1 Cpxm2 Cpz Cr1l Crabp1 Cracd Cracdl Cracr2a Cracr2b Cradd Cramp1 Crat
Crb1 Crb3 Crbn Crcp Creb1 Creb3 Creb3l1 Creb3l2 Creb3l3 Creb3l4 Creb5 Crebl2 Crebrf Crebzf Creg1 Creld1 Creld2 Crem Crhr2 Crim1 Crip1 Crip2 Cript Cripto Crispld2
Crk Crkl Crlf1 Crlf2 Crlf3 Crls1 Crnkl1 Crocc Crot Crp Crppa Crtac1 Crtap Crtc1 Crtc2 Crtc3 Cry1 Cry2 Cryab Cryba1 Cryba2 Cryba4 Crybg1 Crybg2 Crybg3
Crygn Cryl1 Crym Cryz Cryzl1 Cryzl2 Cs Csdc2 Csde1 Cse1l Csf1 Csf2rb Csf2rb2 Csgalnact1 Csgalnact2 Csk Csmd3 Csnk1a1 Csnk1d Csnk1e Csnk1g1 Csnk1g2 Csnk1g3 Csnk2a1 Csnk2a2
Csnk2b Cspg4 Cspg5 Cspp1 Csrnp1 Csrnp2 Csrnp3 Csrp1 Csrp2 Csrp3 Cst3 Cstad Cstb Cstdc2 Cstf2 Cstf2t Cstf3 Ctbp1 Ctbp2 Ctbs Ctc1 Ctcf Ctdnep1 Ctdp1 Ctdsp1
Ctdsp2 Ctdspl Ctdspl2 Ctf1 Cth Ctif Ctla2a Ctla2b Ctnna1 Ctnna2 Ctnna3 Ctnnal1 Ctnnb1 Ctnnbip1 Ctnnbl1 Ctnnd1 Ctnnd2 Ctns Ctps1 Ctr9 Ctsa Ctsb Ctsc Ctsd Ctse
Ctsf Ctsh Ctsk Ctsl Ctso Ctsw Ctsz Cttn Cttnbp2 Cttnbp2nl Ctu1 Ctu2 Ctxn1 Ctxn2 Ctxnd1 Cuedc1 Cuedc2 Cul1 Cul2 Cul3 Cul4a Cul4b Cul5 Cul7 Cul9
Cuta Cutc Cux1 Cux2 Cwc15 Cwc22 Cwc25 Cwc27 Cwf19l1 Cwf19l2 Cx3cl1 Cxadr Cxcl1 Cxcl10 Cxcl12 Cxcl16 Cxcl2 Cxcl5 Cxcr4 Cxxc1 Cxxc4 Cxxc5 Cyb561 Cyb561a3 Cyb561d1
Cyb561d2 Cyb5a Cyb5b Cyb5d1 Cyb5d2 Cyb5r1 Cyb5r2 Cyb5r3 Cyb5r4 Cyb5rl Cyba Cybc1 Cyc1 Cycs Cyfip1 Cyfip2 Cygb Cyhr1 Cyld Cyp17a1 Cyp1b1 Cyp20a1 Cyp24a1 Cyp26a1 Cyp26b1
Cyp27a1 Cyp2a12 Cyp2c29 Cyp2c38 Cyp2c39 Cyp2c40 Cyp2c50 Cyp2c54 Cyp2c67 Cyp2c68 Cyp2c69 Cyp2c70 Cyp2d22 Cyp2d26 Cyp2j6 Cyp2j9 Cyp2r1 Cyp2s1 Cyp2u1 Cyp39a1 Cyp3a13 Cyp46a1 Cyp4b1 Cyp4f13 Cyp4f15
Cyp4f16 Cyp4f17 Cyp4f40 Cyp4v3 Cyp51 Cyp7a1 Cyp8b1 Cyren Cyria Cyrib Cys1 Cystm1 Cyth1 Cyth2 Cyth3 Cytip Czib D130043K22Rik D16Ertd472e D17H6S53E D2hgdh D3Ertd751e D430019H16Rik D430041D05Rik D5Ertd579e
D630036H23Rik D630039A03Rik D630045J12Rik D7Ertd443e D830039M14Rik D8Ertd738e D930020B18Rik D930048N14Rik Daam1 Daam2 Dab1 Dab2 Dab2ip Dact1 Dact2 Dact3 Dad1 Dag1 Dagla Daglb Dalrd3 Dap Dap3 Dapk1 Dapk2
Dapk3 Dapl1 Dapp1 Dars2 Daw1 Daxx Dazap1 Dazap2 Dbf4 Dbh Dbi Dbil5 Dbn1 Dbndd2 Dbnl Dbp Dbr1 Dbt Dcaf1 Dcaf10 Dcaf11 Dcaf12 Dcaf12l1 Dcaf13 Dcaf15
Dcaf17 Dcaf4 Dcaf5 Dcaf6 Dcaf7 Dcaf8 Dcakd Dcbld1 Dcbld2 Dcc Dcdc2a Dcdc2b Dcdc2c Dclk1 Dclk2 Dclk3 Dclre1a Dclre1b Dclre1c Dcn Dcp1a Dcp1b Dcp2 Dcph1 Dcps
Dcst1 Dct Dctd Dctn1 Dctn3 Dctn4 Dctn5 Dctn6 Dctpp1 Dcun1d1 Dcun1d2 Dcun1d3 Dcun1d4 Dcun1d5 Dcxr Dda1 Ddah1 Ddah2 Ddb1 Ddb2 Ddc Ddhd1 Ddhd2 Ddi2 Ddias
Ddit3 Ddit4 Ddit4l Ddn Ddost Ddr1 Ddr2 Ddrgk1 Ddt Ddx1 Ddx10 Ddx17 Ddx18 Ddx19a Ddx19b Ddx20 Ddx21 Ddx23 Ddx24 Ddx25 Ddx27 Ddx31 Ddx39a Ddx39b Ddx3x
Ddx3y Ddx41 Ddx42 Ddx46 Ddx47 Ddx49 Ddx50 Ddx51 Ddx52 Ddx54 Ddx55 Ddx56 Ddx59 Ddx6 Ddx60 Deaf1 Decr1 Decr2 Dedd Dedd2 Def6 Def8 Defb19 Defb30 Defb42
Defb45 Degs1 Dek Dele1 Dennd10 Dennd11 Dennd1a Dennd1b Dennd2a Dennd2b Dennd2c Dennd2d Dennd3 Dennd4a Dennd4b Dennd4c Dennd5a Dennd5b Dennd6a Dennd6b Denr Depdc1a Depdc1b Depdc5 Depdc7
Depp1 Deptor Dera Derl1 Derl2 Derl3 Derpc Des Desi1 Desi2 Det1 Dexi Dffa Dffb Dgat1 Dgat2 Dgcr2 Dgcr6 Dgcr8 Dgka Dgkd Dgke Dgkh Dgki Dgkq
Dgkz Dglucy Dguok Dhcr24 Dhcr7 Dhdds Dhdh Dhfr Dhh Dhodh Dhps Dhrs1 Dhrs11 Dhrs13 Dhrs3 Dhrs4 Dhrs7 Dhrs7b Dhrs7c Dhrs9 Dhtkd1 Dhx15 Dhx16 Dhx29 Dhx30
Dhx32 Dhx33 Dhx34 Dhx35 Dhx36 Dhx37 Dhx38 Dhx40 Dhx57 Dhx58 Dhx8 Dhx9 Diablo Diaph1 Diaph2 Diaph3 Dicer1 Dido1 Dimt1 Dio2 Dip2a Dip2b Dip2c Dipk1a Dipk1b
Dipk1c Dipk2a Diras2 Dis3 Dis3l Dis3l2 Disc1 Disp1 Disp2 Disp3 Dixdc1 Dkc1 Dkk1 Dkk4 Dlat Dlc1 Dld Dlec1 Dlg1 Dlg2 Dlg3 Dlg4 Dlg5 Dlgap1 Dlgap2
Dlgap3 Dlgap4 Dlgap5 Dll1 Dll3 Dlst Dlx1 Dlx2 Dlx4 Dmac1 Dmac2 Dmac2l Dmap1 Dmd Dmpk Dmrt1 Dmrt2 Dmrt3 Dmrta1 Dmtf1 Dmtn Dmwd Dmxl1 Dmxl2 Dna2
Dnaaf1 Dnaaf10 Dnaaf11 Dnaaf19 Dnaaf3 Dnaaf4 Dnaaf5 Dnah1 Dnah11 Dnah14 Dnah17 Dnah6 Dnah7b Dnah9 Dnai1 Dnai2 Dnai3 Dnai4 Dnai7 Dnaja1 Dnaja2 Dnaja3 Dnaja4 Dnajb1 Dnajb11
Dnajb12 Dnajb14 Dnajb2 Dnajb4 Dnajb5 Dnajb6 Dnajb9 Dnajc1 Dnajc10 Dnajc11 Dnajc12 Dnajc13 Dnajc14 Dnajc15 Dnajc16 Dnajc17 Dnajc18 Dnajc19 Dnajc2 Dnajc21 Dnajc22 Dnajc24 Dnajc25 Dnajc27 Dnajc28
Dnajc3 Dnajc30 Dnajc4 Dnajc5 Dnajc6 Dnajc7 Dnajc8 Dnajc9 Dnal1 Dnal4 Dnali1 Dnase1l1 Dnase2a Dner Dnhd1 Dnlz Dnm1 Dnm1l Dnm2 Dnm3 Dnmbp Dnmt1 Dnmt3a Dnmt3b Dnpep
Dnph1 Dnttip1 Dnttip2 Doc2b Doc2g Dock1 Dock10 Dock11 Dock3 Dock4 Dock5 Dock6 Dock7 Dock8 Dock9 Dohh Dok1 Dok2 Dok4 Dok5 Dok7 Dolk Dolpp1 Donson Dop1a
Dop1b Dot1l Dpagt1 Dpcd Dpf1 Dpf2 Dpf3 Dph1 Dph2 Dph3 Dph5 Dph6 Dph7 Dpm1 Dpm2 Dpm3 Dpp10 Dpp3 Dpp4 Dpp6 Dpp7 Dpp8 Dpp9 Dpy19l1 Dpy19l2
Dpy19l3 Dpy19l4 Dpy30 Dpyd Dpysl2 Dpysl3 Dpysl4 Dpysl5 Dr1 Dram1 Dram2 Drap1 Drc10 Drc11l Drc12 Drc2 Drc3 Drc4 Drc5 Drc8 Drd1 Drg1 Drg2 Drgx Drosha
Dsc2 Dscam Dscc1 Dse Dsel Dsg1a Dsg2 Dsn1 Dsp Dst Dstn Dstyk Dtd1 Dtd2 Dtl Dtna Dtnb Dtwd1 Dtwd2 Dtx2 Dtx3 Dtx3l Dtx4 Dtymk Duox2
Duoxa2 Dus1l Dus2 Dus3l Dus4l Dusp1 Dusp10 Dusp11 Dusp12 Dusp13 Dusp14 Dusp15 Dusp16 Dusp18 Dusp19 Dusp2 Dusp22 Dusp23 Dusp28 Dusp3 Dusp4 Dusp5 Dusp6 Dusp7 Dusp8
Dut Dux Dvl1 Dvl2 Dvl3 Dxo Dym Dync1h1 Dync1i2 Dync1li1 Dync1li2 Dync2h1 Dync2i1 Dync2li1 Dynll1 Dynll2 Dynlrb1 Dynlrb2 Dynlt1 Dynlt2b Dynlt4 Dynlt5 Dyrk1a Dyrk1b Dyrk2
